cardiac conduction (GO:0061337)
Danio rerio, FishEnrichr library GO Biological Process GeneRIF Predicted zscore

Set type: genes predicted for the term from their co-expression with genes already linked to it

Genes (67):
actc2, actn2b, alcama, aqp8a.1, avpr1aa, bmp10, cap2, cdh2, cdh5, dtnba, dusp6, eng, fgf3, fxyd3, gapdh, gas6, gata4, gata5, gata6, ghrb, gna12a, heg1, hspb11, hspb7, il6st,
itga5, jam3b, kcnh6a, ldb3a, lhcgr, lrrc39, mcamb, mef2ca, mical2a, mical2b, msrb3, mustn1b, myo18ab, myo1ea, nkx2-5, nppa, nppb, pgk1, plekha7a, popdc1, popdc2, ppp2r3a, pth4, rbm24a, rnf207b,
rock2a, slc18a2, smyd1b, tbx20, tbx5a, tgfb2, tgfb3, tmem88a, tnnt2a, tpm4a, trim63a, trpv4, unc45b, uqcrb, vdac2, wnt2bb, zeb1b
